regulation of vulval development (GO:0040028)
Caenorhabditis elegans, WormEnrichr library GO Biological Process AutoRIF Predicted zscore

Set type: genes predicted for the term from their co-expression with genes already linked to it

Genes (200):
aat-3, afd-1, alg-1, alg-2, arrd-4, atf-6, baz-2, bed-2, bet-2, C05D9.7, C05E11.3, C06A6.2, C06B8.7, C16H3.3, C34F6.9, C52B9.8, cam-1, cbp-1, cdc-14, cdc-25.2, cdh-3, cdh-4, cdh-9, ced-11, ceh-20,
ceh-27, ceh-58, ceh-6, cey-1, cfz-2, chd-3, chd-7, chts-1, cls-3, cnt-2, coh-1, crb-1, csk-1, cst-1, daf-1, daf-19, ddr-2, dep-1, dex-1, dgn-1, din-1, dip-2, dlg-1, dpy-21, dpy-22,
dpy-27, dsh-1, ebax-1, EEED8.15, efn-4, egl-27, egl-30, egl-46, epc-1, epg-7, epn-1, eya-1, F13C5.2, F14B4.1, F20C5.6, F31A3.5, F33E2.5, F33G12.6, F46H5.4, F47G4.4, F52G3.1, F53B3.5, F57A8.1, F57G12.1, F59C12.3,
faxc-1, fbxc-40, fbxc-51, flcn-1, gei-4, gei-8, gldi-4, gogo-1, grdn-1, hbl-1, hmg-1.2, hmp-1, hmr-1, hpk-1, hst-3.2, ifa-3, igcm-3, igcm-4, inx-3, jac-1, jmjd-3.1, K01A2.3, K09F5.6, K10C3.4, kal-1,
ldb-1, let-19, let-418, let-526, lgl-1, lin-17, lin-59, lin-66, lit-1, lrch-1, lron-11, lsy-12, M03D4.4, mab-20, madd-2, magi-1, mbk-2, mec-8, mel-11, mig-10, mig-13, mig-15, mig-38, miz-1, mnp-1,
myrf-2, nab-1, ncam-1, ncx-3, nhr-25, nlr-1, nra-3, nsy-1, osg-1, pat-9, pbrm-1, pha-4, pis-1, pkn-1, plx-2, pqn-15, pqn-41, pqn-80, ptp-3, ptrn-1, pxd-1, R02D5.1, R03H10.2, R04E5.8, rabr-1,
rig-1, sam-10, sax-3, scd-1, scpl-3, sdn-1, set-16, set-19, set-20, skr-21, sma-9, sor-1, spat-3, spc-1, sto-1, sup-26, sup-37, swsn-4, swsn-7, syd-2, syd-9, syg-2, T09B4.5, T26C12.3, tam-1,
tbx-2, ten-1, tlp-1, toca-1, tol-1, tsp-17, ttx-1, ttyh-1, unc-5, unc-70, unc-73, unc-84, vab-1, vab-3, vav-1, W03G11.4, W04A8.4, wnk-1, Y49A10A.2, zag-1, zfp-1, ZK287.1, ZK484.3, ZK512.1, ztf-6
